# breast specific

Organism: Homo sapiens
Source: miEAA, isomiRdb Tissue specific mature

microRNAs (7):
- hsa-miR-6805-3p
- hsa-miR-103b
- hsa-miR-3178
- hsa-miR-196a-5p
- hsa-miR-10525-3p
- hsa-miR-3184-5p
- hsa-miR-4717-5p
